Organism: Homo sapiens
Source: singleCellBase
Tissue: Lung

Markers, PMID 32109386 (37):
AC013264.2 AGR3 CAPS CAPSL CCDC78 CDHR3 CETN2 CFAP144 CFAP157 CFAP276 CFAP90 CIBAR2 CIMAP1B CIMAP3 CIMIP1 CRIP1 DNAAF1 DYNLRB2 FA FABP6 MORN2 MORN5 MRPS31 MS4A8 OMG
PIERCE1 RP11-356K23.1 RSPH1 SMIM22 SNTN SPMIP6 TMC5 TMEM190 TPPP3 TSPAN1 TSPAN19 TUBB4B

Markers, PMID 32109386 (39):
- HES6 (hes family bHLH transcription factor 6)
- MUC12 (mucin 12, cell surface associated)
- E2F7 (E2F transcription factor 7)
- ZMYND10 (zinc finger MYND-type containing 10)
- CCNO (cyclin O)
- SAG (S-antigen visual arrestin)
- NEK2 (NIMA related kinase 2)
- DEUP1 (deuterosome assembly protein 1)
- ASF1B (anti-silencing function 1B histone chaperone)
- SPAG6 (sperm associated antigen 6)
- LRRC26 (leucine rich repeat containing 26)
- HYLS1 (HYLS1 centriolar and ciliogenesis associated)
- SYT5 (synaptotagmin 5)
- TOP2A (DNA topoisomerase II alpha)
- H2BC11 (H2B clustered histone 11)
- CDC20 (cell division cycle 20)
- FOXN4 (forkhead box N4)
- MPPED2 (metallophosphoesterase domain containing 2)
- POC1A (POC1 centriolar protein A)
- CEP41 (centrosomal protein 41)
- MCIDAS (multiciliate differentiation and DNA synthesis associated cell cycle protein)
- CEP152 (centrosomal protein 152)
- SGO2 (shugoshin 2)
- PITPNM1 (phosphatidylinositol transfer protein membrane associated 1)
- UMODL1-AS1 (UMODL1 antisense RNA 1)
- MELK (maternal embryonic leucine zipper kinase)
- RP11-263K19.4
- CDK1 (cyclin dependent kinase 1)
- ANLN (anillin, actin binding protein)
- CENPW (centromere protein W)
- POGLUT3 (protein O-glucosyltransferase 3)
- CDC20B (cell division cycle 20B)
- PLK4 (polo like kinase 4)
- CFAP45 (cilia and flagella associated protein 45)
- CFAP126 (cilia and flagella associated protein 126)
- RIBC2 (RIB43A domain with coiled-coils 2)
- CCDC74A (coiled-coil domain containing 74A)
- CEP78 (centrosomal protein 78)
- STIL (STIL centriolar assembly protein)

Cell type: Multiciliated cells, Lung
Subtypes: Multiciliated cell; Multiciliated precursor
Papers: In Vitro and In Vivo Development of the Human Airway at Single-Cell Resolution
